# Regulation of Cell Junction Assembly (GO:1901888)

Organism: Homo sapiens
Source: Enrichr library GO Biological Process 2026
Set type: genes annotated to a Gene Ontology biological process
Resource: http://www.geneontology.org/

Genes (39):
- ADAM22 (ADAM metallopeptidase domain 22)
- ADAM23 (ADAM metallopeptidase domain 23)
- APLNR (apelin receptor)
- ARHGAP4 (Rho GTPase activating protein 4)
- CCDC141 (coiled-coil domain containing 141)
- CHRNB2 (cholinergic receptor nicotinic beta 2 subunit)
- CLSTN3 (calsyntenin 3)
- CRB3 (crumbs cell polarity complex component 3)
- F11R (F11 receptor)
- IGLON5 (IgLON family member 5)
- LGI1 (leucine rich glioma inactivated 1)
- LSAMP (limbic system associated membrane protein)
- MEF2C (myocyte enhancer factor 2C)
- MYO1C (myosin IC)
- NEGR1 (neuronal growth regulator 1)
- NLGN4X (neuroligin 4 X-linked)
- NTM (neurotrimin)
- OPCML (opioid binding protein/cell adhesion molecule like)
- PDLIM5 (PDZ and LIM domain 5)
- PRKACA (protein kinase cAMP-activated catalytic subunit alpha)
- PRKCH (protein kinase C eta)
- RAB17 (RAB17, member RAS oncogene family)
- RAP1A (RAP1A, member of RAS oncogene family)
- RAP1B (RAP1B, member of RAS oncogene family)
- RAP2A (RAP2A, member of RAS oncogene family)
- RAPGEF1 (Rap guanine nucleotide exchange factor 1)
- RAPGEF2 (Rap guanine nucleotide exchange factor 2)
- ROCK1 (Rho associated coiled-coil containing protein kinase 1)
- ROCK2 (Rho associated coiled-coil containing protein kinase 2)
- SDC2 (syndecan 2)
- SETD5 (SET domain containing 5)
- SNAI1 (snail family transcriptional repressor 1)
- SNAI2 (snail family transcriptional repressor 2)
- SRGAP1 (SLIT-ROBO Rho GTPase activating protein 1)
- SRGAP2 (SLIT-ROBO Rho GTPase activating protein 2)
- SRGAP2B (SLIT-ROBO Rho GTPase activating protein 2B)
- SRGAP2C (SLIT-ROBO Rho GTPase activating protein 2C)
- SRGAP3 (SLIT-ROBO Rho GTPase activating protein 3)
- TJP1 (tight junction protein 1)
